Organism: Homo sapiens
Source: Enrichr library BioPlex 2017
Set type: proteins that physically interact with the named protein or belong to its complex
Resource: http://bioplex.hms.harvard.edu/

Genes (12):
AP2M1, AP2S1, AURKA, CCDC172, FCHO1, LSR, OXCT1, PICALM, RUNDC3A, SLC25A41, SPC25, STAMBPL1

Gene list: EPS15
